# PMC7553275-ppat.1008851.s008.xlsx-UP Ehec Genes overlap-Common To Duodenum Jejunum And Colon

Organism: Homo sapiens
Source: Enrichr library Rummagene signatures
Set type: gene sets mined from supplementary tables of open-access papers
Resource: https://rummagene.com/

Labelled up (55):
PER1, MSANTD3, BAIAP2L2, RNF39, PLAUR, SNRNP48, ZFP36L1, PLAU, PDLIM4, PCBP2, PIM3, SEMA7A, TRIP10, MXD1, RPP25, NEDD4L, DDIT4, PML, SEC24B, ARL5B, UBALD2, ZFP36, DGKE, ISG20, ARL4C,
BCL6, RAC1, HSPA1A, IRAK2, EDN2, PATL1, HILPDA, ADM, JUN, PRDM1, BNIP5, ERRFI1, BCL3, NECTIN4, TUFT1, RRAD, PMP22, PELI1, IER3, PPP1R15A, CBX4, HNRNPDL, ZYX, DRC10, CLK1,
RNF186, VEGFA, TNFSF9, ATXN2, CBLC

Study: PMC7553275
